Organism: Saccharomyces cerevisiae S288C
Source: Saccharomyces Genome Database phenotype annotations

Genes whose perturbation gives this phenotype (1):
- PIC2 (Cu/Pi carrier): null, classical genetics, nonfermentable carbon sources (glycerol and lactate), silver competes with copper for uptake into mitochondria PMID:23846699

Phenotype: resistance to chemicals: decreased (bathocuproine disulfonic acid | silver ion)
Parent terms: is a resistance to chemicals: decreased
